GO term: positive regulation of hepatocyte apoptotic process
Species: Homo sapiens
Database: Gene Ontology annotations
Description: Any process that activates or increases the frequency, rate or extent of hepatocyte apoptotic process.
Identifier: GO:1903945
Synonyms: up regulation of hepatocyte apoptotic process; up-regulation of hepatocyte apoptotic process; upregulation of hepatocyte apoptotic process
Parent terms: is a regulation of hepatocyte apoptotic process; is a positive regulation of epithelial cell apoptotic process
Regulates: positively regulates hepatocyte apoptotic process
Aspect: biological process
Evidence codes: IMP mutant phenotype

Genes annotated directly (2):
- H19 (H19 imprinted maternally expressed transcript): acts upstream of, IMP PMID:31574452
- MIR675 (microRNA 675): acts upstream of, IMP PMID:31574452
